# bipolar budding pattern: decreased

Organism: Saccharomyces cerevisiae S288C
Source: Saccharomyces Genome Database phenotype annotations

Localization of the emerging bud at the cell pole opposite the previous bud site.

Genes whose perturbation gives this phenotype (26):
- ACT1 (actin): unspecified, homozygous diploid, elevated temperature (37°C), random budding pattern; increased from 17.6% to 69.7% PMID:7744777
- ARP2 (actin-related protein 2): conditional, homozygous diploid, elevated temperature (37°C), mutant cells bud randomly, rather than in a bipolar pattern, as observed in wt diploids PMID:8698808
- BUD6 (formin-mediated actin nucleation enhancer): null, homozygous diploid, bipolar budding disrupted; cells select random bud sites from the second and subsequent cell cycles PMID:9247651; unspecified, homozygous diploid, bipolar budding disrupted and increased randomization of budding; does not affect haploid axial budd PMID:9247651
- BUD8 (Bud8p): null, homozygous diploid PMID:17581861
- BUD9 (Bud9p): null, homozygous diploid PMID:17581861
- CAP1 (Cap1p): null, homozygous diploid, increase in random budding patterns of older cells (>= 5 bud scars) PMID:24039741
- CBK1 (serine/threonine protein kinase CBK1): null, homozygous diploid, increased selection of medial sites and impaired proximal site selection PMID:11259593; null, homozygous diploid, increased random budding pattern in a W303 derivative expressing BUD4 PMID:12972564
- CHC1 (clathrin heavy chain): null, homozygous diploid, large increase in random budding patterns in older cells (>= 5 bud scars) PMID:24039741
- END3 (End3p): null, homozygous diploid, large increase in random budding patterns in older cells (>= 5 bud scars) PMID:24039741
- HYM1 (Hym1p): null, homozygous diploid, increased random budding pattern in a W303 derivative expressing BUD4 PMID:12972564
- KIC1 (putative serine/threonine protein kinase KIC1): null, homozygous diploid, increased random budding pattern in a W303 derivative expressing BUD4 PMID:12972564
- LAS17 (actin-binding protein LAS17): null, homozygous diploid, permissive temperature (25°C), random budding pattern PMID:9742397; null, homozygous diploid, random budding pattern PMID:10512884; null, homozygous diploid, completely random budding patterns in older cells (>= 5 bud scars) PMID:24039741
- MOB2 (Mob2p): null, homozygous diploid, increased random budding pattern in a W303 derivative expressing BUD4 PMID:12972564
- MYO5 (myosin 5): null, homozygous diploid, small increase in random and unipolar-distal budding patterns of older cells (>= 5 bud scars) PMID:24039741
- RVS161 (amphiphysin-like protein RVS161): null, homozygous diploid, large increase in random budding patterns in older cells (>= 5 bud scars) PMID:24039741
- RVS167 (amphiphysin): null, homozygous diploid, large increase in random budding patterns in older cells (>= 5 bud scars) PMID:24039741
- SAC6 (fimbrin): null, homozygous diploid, large increase in random budding patterns in older cells (>= 5 bud scars) PMID:24039741
- SCD5 (Scd5p): conditional, homozygous diploid, permissive temperature (25°C), random bud scar placement in >75% of cells, rather than the normal diploid bipolar budding pattern;  PMID:12181333
- SEC3 (GTP-Rho binding exocyst subunit SEC3): conditional, homozygous diploid, permissive temperature (25°C), exhibit a random budding pattern while haploids bud axially, as expected PMID:9247645; conditional, homozygous diploid, exhibit random patterns of chitin rings in the mother cell wall PMID:8889515
- SEC4 (Rab family GTPase SEC4): conditional, homozygous diploid, permissive temperature (25°C), exhibit a random budding pattern while haploids bud axially, as expected PMID:9247645
- SEC9 (Sec9p): conditional, homozygous diploid, permissive temperature (25°C), exhibit a random budding pattern while haploids bud axially, as expected PMID:9247645
- SLA1 (cytoskeletal protein-binding protein SLA1): null, homozygous diploid, increase in random budding patterns of older cells (>= 5 bud scars) PMID:24039741
- SLA2 (Sla2p): null, homozygous diploid, permissive temperature (25°C), mother cells bud randomly, while daughters correctly position their first bud at the distal tip PMID:9008707; null, homozygous diploid, completely random budding patterns in older cells (>= 5 bud scars) PMID:24039741
- SWA2 (auxilin-like protein SWA2): null, homozygous diploid, increase in random budding patterns of older cells (>= 5 bud scars) PMID:24039741
- TAO3 (Tao3p): null, homozygous diploid, increased random budding pattern in a W303 derivative expressing BUD4 PMID:12972564
- VRP1 (Vrp1p): null, homozygous diploid, large increase in random budding patterns in older cells (>= 5 bud scars) PMID:24039741

Child terms with annotated genes: bipolar budding pattern: decreased (butan-1-ol) (1)
